# mitotic sister chromatid cohesion

Organism: Homo sapiens
Source: Gene Ontology annotations
Aspect: biological process
Evidence codes: IBA biological aspect of ancestor; IDA direct assay; IEA electronic annotation; IMP mutant phenotype; IPI physical interaction; TAS traceable author statement

The cell cycle process in which the sister chromatids of a replicated chromosome are joined along the entire length of the chromosome, from their formation in S phase through metaphase during a mitotic cell cycle. This cohesion cycle is critical for high fidelity chromosome transmission.

Genes annotated directly (11):
- CDCA5 (cell division cycle associated 5): involved in, IMP PMID:15837422; IMP PMID:17349791; IMP PMID:21111234; IPI with PDS5A PMID:21111234; 2 more
- CHTF8 (chromosome transmission fidelity factor 8): involved in, IEA
- DSCC1 (DNA replication and sister chromatid cohesion 1): involved in, IEA
- HASPIN (histone H3 associated protein kinase): involved in, IMP PMID:20705812
- HDAC8 (histone deacetylase 8): involved in, IMP PMID:22885700
- MAU2 (MAU2 sister chromatid cohesion factor): involved in, IDA PMID:22628566; IEA
- NIPBL (NIPBL cohesin loading factor): involved in, IMP PMID:16100726; IDA PMID:22628566
- PDS5A (PDS5 cohesin associated factor A): involved in, IPI with CDCA5 PMID:21111234; IEA; IBA
- PDS5B (PDS5 cohesin associated factor B): involved in, IMP PMID:15855230; IEA; IBA
- POGZ (pogo transposable element derived with ZNF domain): involved in, IMP PMID:20562864
- SMC1A (structural maintenance of chromosomes 1A): involved in, TAS PMID:12199140

Genes annotated directly: involved in, IBA (4):
- NAA50 (N-alpha-acetyltransferase 50, NatE catalytic subunit)
- SMC3 (structural maintenance of chromosomes 3)
- ESCO1 (establishment of sister chromatid cohesion N-acetyltransferase 1)
- ESCO2 (establishment of sister chromatid cohesion N-acetyltransferase 2)

Further genes annotated to more specific terms (10):
BOD1 CDK11B ESPL1 PTTG1 RAD21 RB1 SGO1 SGO2 STAG1 STAG2

Identifier: GO:0007064
Parent terms: is a sister chromatid cohesion
Child terms with annotated genes: establishment of mitotic sister chromatid cohesion (7); maintenance of mitotic sister chromatid cohesion (6); mitotic sister chromatid cohesion, centromeric (5)
